viral pneumonia
Rattus norvegicus, Alliance of Genome Resources disease annotations

A pneumonia described as an inflammatory illness of the lung commonly caused by viruses such as influenza virus, parainfluenza, adenovirus, rhinovirus, herpes simplex virus, respiratory syncytial virus, hantavirus, and cytomegalovirus.

Identifier: DOID:10533
Synonyms: viral pneumonias
Parent terms: is a pneumonia; is a viral infectious disease
Evidence codes: IEA electronic annotation; IEP expression pattern

Associated genes (5):
- Ccl11 (C-C motif chemokine ligand 11): marker via orthology, IEA based on CCL11 (Hsa)
- Ccl4 (C-C motif chemokine ligand 4): marker via orthology, IEA based on CCL4 (Hsa)
- Cxcl1 (C-X-C motif chemokine ligand 1): marker, IEP PMID:19671179
- Cxcl2 (C-X-C motif chemokine ligand 2): marker, IEP PMID:19671179
- Tlr9 (toll-like receptor 9): implicated via orthology, IEA based on TLR9 (Hsa)
